Organism: Homo sapiens
Source: ChEA3, GTEx co-expression library
Content: the 300 genes whose expression follows the factor's most closely across GTEx samples

Co-expressed genes (300):
EMX2OS, FRMD6-AS2, HOXA11, TCF23, MEIS3, PGR, FRMD7, ADAMTS19, LINGO2, HOXD3, IL17RD, RSPO1, KCNG1, HOXD10, RAP2C, OSR2, HOXD4, RERG, KLHL13, ESR1, HOXD9, TBL1X, LINC02310, RANBP3L, NR2E1,
PBX1, NDP, HOXD11, LHX2, TMEM158, SHISAL1, GRAMD2B, OSTM1-AS1, SNCAIP, HHIPL1, GUCY1A2, HOXA10, RAB11FIP2, LINC01139, GPR143, DDAH1, OLFM2, FAM171B, PTGER3, NXNL2, HTRA1, TIPE3, NTRK2, TMEM200B, PCDHGC3,
MLC1, ADAMTS19-AS1, TRAF3IP2-AS1, CRB2, GPR161, RGS20, OPHN1, ACBD7, STOX1, CABLES1, GABRA2, ALDH7A1, SLC1A2, SFXN5, PANTR1, WT1, PALM, WDFY3-AS2, BCAN, SLC39A12, TP53BP2, NCAN, ITGA9-AS1, MT3, RLBP1,
NPAS3, GABRG1, GPC5, NLGN2, HEPACAM, ALX3, ETNPPL, ARNT2, PPP5D1P, SLC25A18, LINC02123, CSPG5, GAREM2, LINC01785, CACHD1, TTYH1, ADGRL3, ZNRF3, CTNNA2, POU3F3, SLC1A3, PSD2, POMGNT2, FAM120C, SPIN1,
SCARA3, FOXRED2, PTPRA, MAGI2, CDH4, GNA12, FOXG1, LINC00499, BAALC, PTPRZ1, SERTM1, MED29, GLUD1, FGD1, RORB, CHST10, NWD1, ALDH6A1, AQP4, ENHO, ST6GALNAC6, CTNND2, SEPTIN7, OBI1-AS1, THRA,
ZFTA, GPR37L1, SULF2, CTXN1, CPE, ZNF771, PCDHGA9, SLC24A3, LINC01114, MIR9-1HG, CACNB3, NTSR2, EHMT2, NKAIN4, LANCL2, IL17D, CDH20, PCDHGB1, GABBR1, AMZ1, PDE7B, FAM107A, MTSS2, PPP2CB, DCHS2,
ADCYAP1R1, WASF3, LINC01998, PCDHGB2, AIFM3, LRP4, PTK7, CASC15, PPP2R2C, ZFYVE21, ADGRB1, HSD11B1L, MIR9-2HG, CNRIP1, ADCY2, DCX, SMIM45, TNPO2, FXYD7, FMN2, GRM3, LIX1, ARL3, AHCYL1, DCLK2,
MYO10, BNC2, GRID1, STK26, SLC6A1, BTBD2, SOX2, TSPOAP1, STON2, CTTNBP2, B3GLCT, MAPK10, POLR3H, TRPC4, NR2F1-AS1, ASPNAT, RAMP1, PRTFDC1, GABRB1, CRB1, POU3F2, PON2, LOH12CR2, GSTM5, CSTPP1,
LINC00839, PSD, BRD3OS, LRRC4B, RYR3, MCF2L2, CBX1, ATP1A2, SLCO1C1, AMOT, ATP1B2, NCS1, WT1-AS, TSPAN7, SNX32, LINC01122, FAM181B, CA11, PTN, ARHGEF26-AS1, ZSWIM9, ERI3, SPARCL1, BRINP2, ELFN2,
FAM66C, ACSBG1, DYNC2LI1, DZIP1, LCMT1-AS2, MRO, NRG3, KCNJ10, LRP3, SYTL4, TUBB2B, KCNIP1, FN3KRP, SNPH, KIAA0930, TMEM9, VAC14-AS1, PAMR1, TUB, RASL10A, CHST1, GPRC5B, ITPKB, SLC25A23, SCG3,
SALL3, FAM168A, MAP3K10, KIF5A, LRRC3B, C3orf70, ITPK1, MMD2, PHLPP1, PCDHGA3, METRN, ABR, TMEM121, GPR137B, RAP2C-AS1, PCYT1B, RAPGEF4, FYN, LONRF2, PPP2R2B, C1QL2, KCNN1, CST3, EPN2, SLC18B1,
WWOX, ZFHX4-AS1, PHACTR3, COPS9, KCNK4, DLL3, HOXA10-AS, ASB3, DPP6, GNB1, CYP46A1, RAB41, KCNIP3, MMP17, ZFR, NDRG2, TSC22D1, ABI2, TMEM200A, SEPTIN5, HSPBP1, LGI1, CDK2AP1, CSAG1, ARMH4

Transcription factor: EMX2 (empty spiracles homeobox 2)
